SRI 31215 TFA
Homo sapiens, Probes & Drugs

Targets (8):
- HGFAC (HGF activator): biochemical pActivity 4.7; cellular pActivity 6.32
- HPN (hepsin): biochemical pActivity 6.27; cellular pActivity 5.72
- PRSS3 (serine protease 3): biochemical pActivity 6.37
- ST14 (ST14 transmembrane serine protease matriptase): biochemical pActivity 5.89
- PRSS2 (serine protease 2): biochemical pActivity 6.37
- F2 (coagulation factor II, thrombin): biochemical pActivity 4.94
- PRSS1 (serine protease 1): biochemical pActivity 6.37
- F10 (coagulation factor X): biochemical pActivity 6.42
